# Equinus Deformity

Organism: Homo sapiens
Source: Rat Genome Database disease ontology annotations
Evidence codes: IAGP association of genotype and phenotype

Plantar declination of the foot.

Genes annotated directly (2):
- ARMC9 (armadillo repeat containing 9): IAGP from ClinVar PMID:17576681
- EXT1 (exostosin glycosyltransferase 1): IAGP from ClinVar PMID:25741868

Identifier: DOID:9001118
Synonyms: Equinus Contracture; Equinus Contractures; Equinus Deformities; Talipes Equinovalgus; Talipes Equinus
Parent terms: is a Talipes
